# Human alphaherpesvirus 1 envelope glycoprotein I (gene: US7)

Organism: Homo sapiens
Source: Enrichr library Virus-Host PPI P-HIPSTer 2020
Set type: human proteins that interact, or are predicted to interact, with a virus or viral protein
Resource: http://phipster.org/

Genes (49):
- B2M (beta-2-microglobulin)
- LILRB1 (leukocyte immunoglobulin like receptor B1)
- YWHAE (tyrosine 3-monooxygenase/tryptophan 5-monooxygenase activation protein epsilon)
- YWHAG (tyrosine 3-monooxygenase/tryptophan 5-monooxygenase activation protein gamma)
- YWHAB (tyrosine 3-monooxygenase/tryptophan 5-monooxygenase activation protein beta)
- KIR3DS1 (killer cell immunoglobulin like receptor, three Ig domains and short cytoplasmic tail 1)
- SRC (SRC proto-oncogene, non-receptor tyrosine kinase)
- HAVCR1 (hepatitis A virus cellular receptor 1)
- MSN (moesin)
- EZR (ezrin)
- PSG3 (pregnancy specific beta-1-glycoprotein 3)
- GRB2 (growth factor receptor bound protein 2)
- UBD (ubiquitin like modifier D)
- ESR1 (estrogen receptor 1)
- LILRB2 (leukocyte immunoglobulin like receptor B2)
- EGFR (epidermal growth factor receptor)
- PSG2 (pregnancy specific beta-1-glycoprotein 2)
- ADRB2 (adrenoceptor beta 2)
- PSG4 (pregnancy specific beta-1-glycoprotein 4)
- YWHAZ (tyrosine 3-monooxygenase/tryptophan 5-monooxygenase activation protein zeta)
- GSK3B (glycogen synthase kinase 3 beta)
- ARHGEF4 (Rho guanine nucleotide exchange factor 4)
- NCR2 (natural cytotoxicity triggering receptor 2)
- TARS1 (threonyl-tRNA synthetase 1)
- PSG11 (pregnancy specific beta-1-glycoprotein 11)
- TRB (T cell receptor beta locus)
- SFN (stratifin)
- BAG3 (BAG cochaperone 3)
- YWHAH (tyrosine 3-monooxygenase/tryptophan 5-monooxygenase activation protein eta)
- CD8A (CD8 subunit alpha)
- CADM2 (cell adhesion molecule 2)
- APP (amyloid beta precursor protein)
- ARRB2 (arrestin beta 2)
- PSG6 (pregnancy specific beta-1-glycoprotein 6)
- ATM (ATM serine/threonine kinase)
- CDK2 (cyclin dependent kinase 2)
- VCAM1 (vascular cell adhesion molecule 1)
- TRIB3 (tribbles pseudokinase 3)
- PDCD1LG2 (programmed cell death 1 ligand 2)
- PSG9 (pregnancy specific beta-1-glycoprotein 9)
- FN1 (fibronectin 1)
- CEACAM16 (CEA cell adhesion molecule 16, tectorial membrane component)
- STAT3 (signal transducer and activator of transcription 3)
- TTN (titin)
- PSG8 (pregnancy specific beta-1-glycoprotein 8)
- STAT1 (signal transducer and activator of transcription 1)
- CSNK2A1 (casein kinase 2 alpha 1)
- YWHAQ (tyrosine 3-monooxygenase/tryptophan 5-monooxygenase activation protein theta)
- BRCA1 (BRCA1 DNA repair associated)
